# Tbx22

Organism: Mus musculus
Source: miEAA, miRTarBase mature

microRNAs (17):
- mmu-miR-669j
- mmu-miR-1187
- mmu-miR-448-3p
- mmu-miR-466f-3p
- mmu-miR-1198-5p
- mmu-miR-466e-5p
- mmu-miR-466l-5p
- mmu-miR-692
- mmu-miR-466p-5p
- mmu-miR-466a-5p
- mmu-miR-128-3p
- mmu-miR-466d-5p
- mmu-miR-669i
- mmu-miR-466k
- mmu-miR-467f
- mmu-miR-466i-5p
- mmu-miR-511-3p
